Organism: Homo sapiens
Source: Harmonizome dataset Pathway Commons Protein-Protein Interactions
Set type: interacting protein
Association: protein-protein associations from low-throughput or high-throughput protein-protein interaction data
Measurement: association by data aggregation

Genes (14):
- AKT1 (AKT serine/threonine kinase 1)
- ASL (argininosuccinate lyase)
- BLVRB (biliverdin reductase B)
- CPSF1 (cleavage and polyadenylation specific factor 1)
- CREB3 (cAMP responsive element binding protein 3)
- ELAVL1 (ELAV like RNA binding protein 1)
- NOS1 (nitric oxide synthase 1)
- POR (cytochrome p450 oxidoreductase)
- POT1 (protection of telomeres 1)
- PSMD2 (proteasome 26S subunit ubiquitin receptor, non-ATPase 2)
- TERF1 (telomeric repeat binding factor 1)
- TUT1 (terminal uridylyl transferase 1, U6 snRNA-specific)
- UBC (ubiquitin C)
- UFD1 (ubiquitin recognition factor in ER associated degradation 1)

Set: HMOX1
heme oxygenase 1. Heme oxygenase, an essential enzyme in heme catabolism, cleaves heme to form biliverdin, which is subsequently converted to bilirubin by biliverdin reductase, and carbon monoxide, a putative neurotransmitter. Heme oxygenase activity is induced by its substrate heme and by various nonheme substances. Heme oxygenase occurs as 2 isozymes, an inducible heme oxygenase-1 and a constitutive heme oxygenase-2. HMOX1 and HMOX2 belong to the heme oxygenase family. [provided by RefSeq, Jul 2008] (NCBI Entrez Gene Database, 3162)
Link: http://www.ncbi.nlm.nih.gov/gene/3162
